Organism: Pseudomonas aeruginosa PAO1
Source: Gene Ontology annotations
Aspect: molecular function
Evidence codes: EXP inferred from experiment; IEA electronic annotation

Genes annotated directly (1):
- pvdA (L-ornithine N5-oxygenase): enables, EXP PMID:17015659; EXP PMID:17900176; IEA

GO term: ornithine N5-monooxygenase activity
Catalysis of the reaction: L-ornithine + O2 + H+ = N5-hydroxy-L-ornithine + H2O.
Identifier: GO:0031172
Synonyms: L-ornithine 5-monooxygenase activity
Parent terms: is a monooxygenase activity
